# ZNF425 (zinc finger protein 425)

Organism: Homo sapiens
Source: ChEA3, GTEx co-expression library
Content: the 300 genes whose expression follows the factor's most closely across GTEx samples

Co-expressed genes (300):
KAT14, ZFYVE9, RPRD2, PHAX, RNF20, DSTYK, TERF2, ZNF576, NKAPD1, VPS72, FAM50B, CCDC127, C11orf68, TRIM32, MBLAC1, KBTBD4, VTA1, ELP3, PELI3, PEX12, VPS50, TRIM23, ZNF554, UBQLN2, PPP3CB,
ZNF48, FBXL18, GNRHR2, ZBTB45, NFIX, LYSMD1, ZNF696, TFCP2, IRF2BP1, ZNF843, LINC01963, SRR, SNHG21, C5orf22, ENTREP3, ZSCAN21, BRF2, PYGO1, SLC12A7, COPS7A, FERRY3, CIPC, PEX11B, RPAP2, LINC01003,
RBM34, ZNF197, RTN2, ZNF420, C22orf39, CRKL, ICE1, KIAA1143, BRCC3, GTF2H5, POLR3F, KLHL27, TOB1-AS1, NABP2, TUBGCP4, LRRC47, POP7, PARP12, ZNF771, CENPBD2P, SMIM8, ZNF510, RPTOR, ABRAXAS2, EFR3A,
ZNF501, CCDC43, ZNF285, NUDCD3, ZNF517, UBE2V2, CLIP1, CNOT4, VPS4A, ZFP37, KIF1B, DYNC1H1, CENPBD1P, TP53I13, ALKBH4, ZKSCAN8P1, ZBTB7A, ZBTB6, EXOC4, STUB1, ZNF777, ZKSCAN5, GIN1, POMGNT2, SPRYD7,
EEF1AKMT1, WDR82, RRAGA, CD99L2, NAA30, CLASP1, ZNF879, TIGD5, WBP4, EMC4, MSANTD4, RAB5B, PMS2, MNAT1, THAP10, ASNSD1, SLU7, SRRD, ARMC1, FAM161B, SCN1B, ZNF25, CAP2, KEAP1, MBLAC2,
GLMN, SMG8, CHM, ZNF142, WDCP, MRPS17, GUSB, AMIGO1, OLA1, UQCC6, ZYG11B, FAM168B, VCF2, ZNF174, TAF6, KLHL22, CACNB1, AP4S1, RAB3GAP1, PDCD2L, C3orf49, LINC01562, NECTIN2, CAMSAP1, HINT3,
HOXC10, THAP1, NKIRAS1, RTF1, ALKBH8, UBE2QL1, LINC01719, NHLRC1, CAMK2G, BRMS1L, GNPDA2, C12orf43, ZNF112, UBE4B, RBM18, G3BP2, ZSWIM9, LINC00515, ZNF74, PPP1R8, COA7, NIF3L1, UBE2L3, SLC25A5-AS1, HBS1L,
GDNF-AS1, FAN1, GLYR1, PFN2, ZNF460-AS1, SCRN3, FTO, BCDIN3D-AS1, RBSN, ASH1L, EID2, CLCN4, FBXO45, ZBTB12, KPNA3, METTL2B, ZNF623, PARS2, UFSP1, UBE3A, MON1A, LGALS8, TOLLIP-DT, SNAPC5, DNAAF10,
MLLT1, RNF34, MOV10, LAMTOR3, UBOX5, CCNL1, TSPYL3, ZNF786, TOGARAM1, ARMC8, TTC7B, USP22, TTC33, GUF1, CUL5, ZNF407-AS1, CEP20, LMBRD2, HPF1, TSLIG3B, SMIM13, DNAJC24, GSTK1, MYPOP, DCTN4,
SHE, VAPB, THAP11, SOBP, PIK3C3, UBFD1, FBXL17, SNX15, GPATCH8, PET117, ZFP1, MBD5, PPP1R3F, POLR3A, CBLL1, CACNA2D1, PLRG1, SAT1, CDC5L, OGFOD1, NOSTRIN, ZNF568, ASB8, ELP4, NEURL1,
MEMO1, PRCC, ANKRD39, RBBP5, UBE3D, COPS8, RAMAC, GPALPP1, RSRC1, IQSEC2, DBNDD1, NCBP2AS2, ZNF566, POLR1G, EML4, TARS3, ORC4, SPAST, TRAPPC13, TIMM29, YAE1, SLC25A46, SCAF1, EPM2A, ZNF16,
GTPBP10, TBCE, ZNF286B, KCTD18, KIFBP, ZNF416, RPP25L, HNRNPUL2, RITA1, ZNF71, RPUSD2, PHYKPL, SRSF2, ZNF579, TMEM74, FOXRED2, MRM2, ZNF674, BOLA1, UBL4A, HLA-DMA, MIGA1, BOLA3-DT, DOCK6, CRNKL1
